Organism: Homo sapiens
Source: Enrichr library ARCHS4 TFs Coexp
Set type: genes whose expression correlates most with the named gene across public RNA-seq samples
Resource: http://amp.pharm.mssm.edu/archs4

Genes (299):
AC002075.4 AC002985.3 AC004057.1 AC004158.1 AC006539.2 AC007238.1 AC007679.1 AC016712.2 AC016716.1 AC016734.2 AC079250.1 AC093716.1 ACTBP11 ACTBP14 ACTBP2 ACTBP6 AD000671.6 AFAP1L2 AL161905.1 ALOX5AP AMFR ANXA2P2 AP000281.1 AP000936.1 APOBEC3C
APOBEC3D APOBEC3F APOBEC3G APOBEC3H ARL6IP5 ARPC2 ATP5MGP3 B2M BIN2P1 C16orf54 C1orf56 CCL3 CCL3L1 CCL3L3 CCL4 CCL4L2 CCL5 CD27 CD3D CD3E CD3G CD52 CD70 CD8A CD96
CDK2AP2 CH17-8C20.5 CKLF CKLF-CMTM1 CLEC2D CMAHP CREM CSF2 CST7 CTB-79E8.3 CTC-512J14.7 CTD-2370N5.3 CTD-3035D6.1 CTLA4 CTSW CXCR6 CYTIP DAZAP2 DAZAP2P1 DENND2D EEF1A1P14 EEF1A1P22 EIF4A1P4 ENTPD1 FASLG
FAUP1 FKBP11 FTH1P11 FTH1P23 FTH1P4 FTH1P8 FTLP3 GALM GIMAP7 GMFG GNGT2 GNLY GOLIM4 GPR171 GRK6P1 GZMA GZMB H3-5 HAVCR2 HCST HLA-J HLA-U HMGB1P1 HMGB3P32 HMGN2P31
HMGN2P7 HNRNPKP1 HNRNPKP2 HOPX HSPA8P1 HSPA8P11 ICOS IFI27L2 IGFLR1 IL2RA IL2RG IL32 ISCU IVNS1ABP KIR2DL4 KLRB1 KLRC1 KLRC2 KLRC3 KLRC4-KLRK1 KLRD1 KLRK1 LAG3 LAIR2 LAT
LCK LPXN LRRC28 LTB MTCO1P2 MYDGF MYL6P5 NCR3 NDFIP2 NDUFV2P1 NFKBIA NKG7 NPM1P33 NPM1P34 NPM1P46 OR7E109P OR7E66P OSTF1 PFN1 PFN1P1 PGAM4 PIGY PPIAL4C PPIAP21 PPIAP6
PPP1CA PRELID1P1 PRF1 PRR13 PRR13P3 PSMB9 PSMC1P11 PSME2 PTPN22 PTPN7 PVRIG PYHIN1 RAB1C RANP6 RNF168 RP1-144F13.4 RP1-152L7.9 RP1-159M24.1 RP1-296G17.3 RP1-40G4P.1 RP1-72A23.3 RP11-10F11.4 RP11-10G12.1 RP11-12M9.3 RP11-12M9.4
RP11-154D3.1 RP11-162A23.5 RP11-169K16.8 RP11-175B9.3 RP11-203F10.6 RP11-204C16.4 RP11-217O12.1 RP11-264F23.1 RP11-267J23.1 RP11-267J23.4 RP11-274E7.2 RP11-277P12.6 RP11-286H14.4 RP11-288G3.3 RP11-307L3.2 RP11-314N13.10 RP11-317N8.4 RP11-318C24.1 RP11-330L19.1 RP11-351I24.3 RP11-353H3.1 RP11-355O1.7 RP11-3K16.1 RP11-440E5.1 RP11-550F7.1
RP11-553N16.1 RP11-57C13.5 RP11-599B13.6 RP11-613M5.2 RP11-646D13.1 RP11-64K7.1 RP11-69L16.5 RP11-75L1.2 RP11-777J24.1 RP11-793I11.1 RP3-423B22.5 RP3-469D22.1 RP4-612B18.1 RP4-742C19.12 RP5-1189B24.1 RPL18AP15 RPL21P129 RPL21P33 RPL23AP57 RPL34P27 RPL35P2 RPL36AP21 RPL36AP45 RPL3P7 RPL7P44
RPL7P56 RPL7P6 RPS11P5 RPS14P8 RPS15P5 RPS26P15 RPS26P2 RPS26P28 RPS26P3 RPS26P31 RPS26P34 RPS26P47 SEC61B SELENOK SEPTIN1 SEPTIN7P7 SERBP1P1 SERF2 SH2D1A SH2D1B SH2D2A SH3BGRL3 SIT1 SKAP1 SLCO1C1
SNRPCP10 SNX5P1 STAT4 STK17B SUB1P3 TIMD4 TMSB4X TMSB4XP1 TMSB4XP2 TMSB4XP8 TNFRSF18 TPI1P1 TRAC TRAF3IP3 TRAJ20 TRAJ27 TRAJ28 TRAJ42 TRAJ44 TRAJ45 TRAJ47 TRAV12-2 TRAV16 TRAV17 TRAV29DV5
TRAV4 TRAV5 TRBC1 TRBC2 TRBJ1-2 TRBJ1-4 TRBJ1-5 TRBJ1-6 TRBJ2-1 TRBJ2-6 TRBJ2-7 TRBV21-1 TRBV6-1 TRBV9 TRDC TRGJ1 TRGJ2 TRGV3 TXNP5 UBE2L2 UQCR11 YWHAZP6 ZBTB8OSP2 ZNF80

Set: ID2 human tf ARCHS4 coexpression
